GO term: growing cell tip
Species: Danio rerio
Database: Gene Ontology annotations
Description: The region at either end of the longest axis of a cylindrical or elongated cell, where polarized growth occurs.
Identifier: GO:0035838
Synonyms: growing cell end
Parent terms: is a site of polarized growth; is a cell tip
Aspect: cellular component
Evidence codes: ISS sequence or structural similarity

Genes annotated directly (1):
- pi4k2a (phosphatidylinositol 4-kinase type 2 alpha): located in, ISS
